Organism: Mus musculus
Source: Gene Ontology annotations
Aspect: biological process
Evidence codes: IEA electronic annotation; ISO sequence orthology

Genes annotated directly (5):
- Cyp19a1 (cytochrome P450, family 19, subfamily a, polypeptide 1): involved in, IEA; ISO
- Srd5a1 (steroid 5 alpha-reductase 1): involved in, ISO
- Hsd17b11 (hydroxysteroid (17-beta) dehydrogenase 11): involved in, IEA; ISO
- Spp1 (secreted phosphoprotein 1): involved in, IEA; ISO
- Akr1c14 (aldo-keto reductase family 1, member C14): involved in, ISO

GO term: androgen catabolic process
The chemical reactions and pathways resulting in the breakdown of androgens, C19 steroid hormones that can stimulate the development of male sexual characteristics.
Identifier: GO:0006710
Synonyms: androgen breakdown; androgen catabolism; androgen degradation
Parent terms: is a steroid catabolic process; is a androgen metabolic process; is a hormone catabolic process
